Organism: Homo sapiens
Source: Harmonizome dataset PFOCR Pathway Figure Associations 2023
Set type: pathway

Genes (10):
IFNG, IGF1, IL10, IL1B, IL4, IL6, MTOR, STAT3, TGFA, TRAF6

Gene set: PMC3048376__F9
Training Signaling Pathway Maps to Biochemical Data with Constrained Fuzzy Logic: Quantitative Analysis of Liver Cell Responses to Inflammatory Stimuli (Pathway Figure Optical Character Recognition, )
Study: PMC3048376
Link: https://pfocr.wikipathways.org/figures/PMC3048376__F9.html
